# ocular pterygium-digital keloid dysplasia syndrome

Organism: Mus musculus
Source: Alliance of Genome Resources disease annotations
Evidence codes: IEA electronic annotation

A syndrome characterized by aggressive circumferential ingrowth of conjunctiva beginning in early childhood that is resistant to treatment, ultimately covering the cornea and resulting in loss of vision, and digital keloid formation after minor trauma that has material basis in heterozygous mutation in the PDGFRB gene on chromosome 5q32.

Associated genes (1):
- Pdgfrb (platelet derived growth factor receptor, beta polypeptide): implicated via orthology, IEA based on PDGFRB (Hsa)

Identifier: DOID:0070821
Synonyms: OPDKD
Parent terms: is a autosomal dominant disease; is a syndrome; is a conjunctival disease; is a Keloid
